Organism: Xenopus laevis
Source: Gene Ontology annotations
Aspect: molecular function
Evidence codes: IEA electronic annotation; IPI physical interaction

Genes annotated directly (1):
- foxh1.2.L (forkhead box H1, gene 2 L homeolog): enables, IPI with UniProtKB:Q91912 PMID:14729957

Genes annotated directly: enables, IEA (22):
- abl1.S (ABL proto-oncogene 1, non-receptor tyrosine kinase S homeolog)
- arfip1.L (ARF interacting protein 1 L homeolog)
- arfip1.S (ARF interacting protein 1 S homeolog)
- arfip2.L (ARF interacting protein 2 L homeolog)
- cdc5l.L (cell division cycle 5 like L homeolog)
- cdc5l.S (cell division cycle 5 like S homeolog)
- dll3.L (delta like canonical Notch ligand 3 L homeolog)
- enah.L (ENAH, actin regulator L homeolog)
- enah.S (ENAH, actin regulator S homeolog)
- foxa1.L (forkhead box A1 L homeolog)
- foxa1.S (forkhead box A1 S homeolog)
- foxa2.L (forkhead box A2 L homeolog)
- foxa2.S (forkhead box A2 S homeolog)
- foxa4.L (forkhead box A4 L homeolog)
- foxa4.S (forkhead box A4 S homeolog)
- ica1.L (islet cell autoantigen 1 L homeolog)
- ica1.S (islet cell autoantigen 1 S homeolog)
- m6pr.L (mannose-6-phosphate receptor (cation dependent) L homeolog)
- m6pr.S (mannose-6-phosphate receptor (cation dependent) S homeolog)
- notch2.S (notch 2 S homeolog)
- pick1.L (protein interacting with PRKCA 1 L homeolog)
- pick1.S (protein interacting with PRKCA 1 S homeolog)

Further genes annotated to more specific terms (26):
- myd88.S (myeloid differentiation primary response 88 S homeolog)
- tifa.S
- evl.S (Enah/Vasp-like S homeolog)
- vasp.L (vasodilator stimulated phosphoprotein L homeolog)
- sh3bp5l.S
- pou2af2.S (POU class 2 homeobox associating factor 2 S homeolog)
- lnx2.S (ligand of numb-protein X 2 S homeolog)
- nfkbiz.S (NFKB inhibitor zeta S homeolog)
- cradd.2.S
- irs4.S (insulin receptor substrate 4 S homeolog)
- pten.L (phosphatase and tensin homolog L homeolog)
- insr.L (insulin receptor L homeolog)
- fzd4.S (frizzled class receptor 4 S homeolog)
- lrrfip2.L (leucine rich repeat (in FLII) interacting protein 2 L homeolog)
- hesx1.L (HESX homeobox 1 L homeolog)
- pou2af2.L (POU class 2 homeobox associating factor 2 L homeolog)
- irs1.L (insulin receptor substrate 1 L homeolog)
- ldb2.L
- sh3bp5.S (SH3-domain binding protein 5 S homeolog)
- evl.L (Enah/Vasp-like L homeolog)
- myd88.L (myeloid differentiation primary response 88 L homeolog)
- sh3bp5l.L
- sh3bp5.L (SH3-domain binding protein 5 L homeolog)
- ldb1.L
- ldb1.S
- lnx2.L (ligand of numb-protein X 2 L homeolog)

GO term: protein domain specific binding
Binding to a specific domain of a protein.
Identifier: GO:0019904
Synonyms: protein domain-specific binding
Parent terms: is a protein binding
Child terms with annotated genes: SH3 domain binding (7); PDZ domain binding (4); LIM domain binding (4); LRR domain binding (1); SH2 domain binding (3); zf-TRAF domain binding (1); PTB domain binding (1); death domain binding (1); POU domain binding (3); TIR domain binding (2)
